Organism: Candida albicans SC5314
Source: Gene Ontology annotations
Aspect: cellular component
Evidence codes: IEA electronic annotation

Genes annotated directly (1):
- STU2: part of, IEA

GO term: TACC/TOG complex
A protein complex that contains the transforming acidic coiled coil (TACC) protein and the TOG protein (Mia1p/Alp7p and Alp14, respectively, in fission yeast), and is involved in microtubule array remodeling as cells progress through the cell cycle. The TACC/TOG complex is conserved in eukaryotes, associates with microtubules, and shuttles between the nucleus and the cytoplasm during interphase.
Identifier: GO:0070850
Parent terms: is a intracellular protein-containing complex
